# HCC38 (part 2 of 2)

Organism: Homo sapiens
Source: Harmonizome dataset Heiser et al., PNAS, 2011 Cell Line Gene Expression Profiles
Set type: cell line
Association: gene-cell line associations by differential expression of gene across cell lines
Measurement: gene expression by microarray

High expression, continued:
GAPVD1, ECHDC1, MECP2, SMO, MYH10, B3GALT2, PLEKHG4, CNOT9, ZNF462, SLC6A8, ZNF626, ZNF530, HCFC2, OR6C1, GTF2F2, LGALS2, SLC25A24, MSN, HMGB1, NAGA, B4GALT2, AP3D1, PYCR2, MFHAS1, AP3S2,
CDC23, USP30, HACD1, ADCK1, HLA-B, RECQL, MRPL45, PSMD2, DCLRE1C, ZNF625, ETV5, COPA, IL10RB, WASHC5, BPHL, FGF17, SGO2, SEMA6C, NEK11, GNAI1, TMEM69, CHUK, INTS2, PIF1, ALG12,
MSRA, DTX3, ELMO2, NXN, CRNKL1, RBBP4, RPS4X, XAGE3, NAV1, RABGAP1, INTS12, GALC, GLIS1, PIAS4, GFM1, IREB2, STARD3NL, OR1E2, NFATC1, COPS9, PSAT1, CDC20, NLK, RAB8B, FREM1,
DDX24, ZSCAN22, LDHB, ZFP3, ZNF347, RPL10, MTRR, SCAMP5, PBK, TEX10, STON2, PHF2, GNG12, GOLGA1, KLHL28, U2AF1L4, NONO, FAM47B, NDUFB2, NIP7, SLC25A27, MRPL55, B4GALT4, VPS4B, CD302,
RBM41, NUP93, ATF1, MCFD2, HEATR3, ZBTB38, GRK3, CETN2, GOLGA8G, CCT5, CLIC4, ETV2, PPP2CA, GOLGA2, NDUFS7, DEFA6, IFT54, FAM32A, CAV2, SLC7A6OS, GYS1, PPCS, EXOSC2, RFPL2, ZNF563,
DDX5, MYH9

Low expression (2015):
PLAA, EPS15, CD2AP, PIH1D1, TRIM8, KCNJ10, DHRS1, ST3GAL1, MBOAT2, PDXK, YAF2, TAF1B, OR6B1, GNGT2, HPCAL1, RSPH3, IHH, KCNJ8, GHDC, SIT1, HOXD4, IFT74, HTR3B, ZPBP2, CYP7A1,
FGL1, CCL14, CTCFL, CLEC2B, CLEC14A, DDX1, OR4K14, RANBP3L, ADCY4, CXCL9, CCDC83, TAS2R60, RGS8, EXOSC4, COX4I2, EPB41L4B, STS, FAM131B, UPF1, OR56A4, FCHO2, CLIC5, OTOP2, VNN2, PHF20L1,
KCNK10, NFIA, FGD2, TPH2, MAGEB1, GML, RABIF, KCND2, CAMTA2, RTN4RL1, KIFC2, SAG, CD33, SLCO2B1, CD69, KCNH8, OR13A1, SLC2A1, IL5RA, LRRC3B, TIGD5, NOS3, FCMR, RP1L1, CCL20,
SRP14, FBXL6, ACSM1, SLC26A5, KLHL31, PLAAT2, AIM2, PPP2R5A, ABCC10, MADCAM1, CKMT2, MMP25, CSTB, THSD4, OLIG3, PIK3R2, OR7C1, CCL24, CA1, PPP1R16A, CPB1, AHSG, FZD5, FZD9, THAP2,
USP3, ROBO1, SCG3, STT3B, ATP2B3, TCP10L, DCST2, VPS28, TPBG, OR10K2, PAK5, FCGR3A, LENG9, ABCB5, FTMT, NOL4, KCNG2, WASL, ADCK5, FGFBP3, PCDH8, SERPINA12, APBA1, PIWIL3, GK2,
SLC27A5, SLC28A1, TAFA4, CHRNE, INSL6, PLA2G3, EN2, PAX9, YPEL3, GPX5, SLC5A10, ZNRF4, DLL4, ZFP36L2, OR6B3, NOL10, TJP2, ELOVL3, RUNX1, PDIA6, NGB, HRC, EPHB1, GALNT8, GLRX2,
SPON2, CLDN14, CCK, FSCN2, TMEM102, CRB3, CDH9, KLF4, SLAMF1, VEGFA, LDB2, PRRG2, CYP2R1, PLEKHA6, SPATA3, PRX, NDST3, BPI, OR2Z1, BIK, SLC6A1, SLC4A4, KLF5, FXYD3, PRM3,
ARHGAP15, FANCE, GJB1, ADAM17, BAIAP3, STK31, WNT7B, LAD1, EPHA1, AP1M2, TFAP2A, SLC39A4, PSMA8, GTPBP3, NLRC3, CLEC2A, SERINC2, MAP1S, CD300A, ZDHHC14, LRP11, IRAG1, ZFYVE19, GBA3, NEUROD1,
SLC2A13, ST14, NAT1, ABCG8, CD247, EIF1AY, SRGAP1, MAG, DHH, USH1C, WWC1, FKBP6, FRAT2, C8B, DCC, CCDC60, PGLYRP3, LNX2, GRM7, BCL11A, CD5L, XCR1, CBLL2, GRIA1, ANKS1A,
UMODL1, WNT9A, ITM2A, TC2N, SYPL1, MSLN, LRATD2, ABCC9, LRRC1, SCN4A, TAAR6, TDO2, FES, NKX2-8, WWC3, MFNG, SLC13A1, CD164L2, PGLS, EDA2R, PTPRF, MYO1D, ADAMTS19, B4GALNT2, EPS8L1,
SCRIB, DRD1, CCL25, ATP8B1, MANBA, SLC36A2, SPATA1, CLDN16, SLC7A3, IL1RAPL2, TNP2, ST3GAL4, SYT10, TBR1, KRTAP6-1, CHL1, ADH7, GALNT3, ARRDC1, BMF, CSTL1, OR10J5, CAMK2N1, OLFM3, RNF144B,
PTPN18, MACROD1, MIA, KIF2B, CNGB3, MMP3, TMEM163, CRYBB3, ZNF394, CCN6, ADRA2A, CLDN17, SORL1, IGFL3, OR10A2, CABP4, OR4A16, KCNJ15, EML5, CATSPER3, UTF1, SIGIRR, CDKL2, CACNA1F, PCSK4,
DUSP21, OR1K1, RBPMS, DPPA4, LRP1B, ISL1, SULT1C4, NLRP13, CLEC4D, ZNF800, CBLN2, TEDDM1, S100A14, DLGAP2, ST8SIA2, TLR7, KCNH5, KLF11, WNT4, SIPA1L1, RALGPS2, LYPD4, OMA1, PITPNC1, NRBP2,
GPR6, SHARPIN, TMC1, MAPK15, MAF1, NPBWR1, PTPRZ1, GABRG3, DQX1, SEMA4A, PLPP3, NME3, RASSF7, GPR37L1, TMEM176B, ALK, OR4C3, EFNA5, RASGRP3, ESM1, PRSS36, OVOL2, KCNK12, RBBP7, MYOM3,
GABRG1, OR10A7, RNASE8, FGB, TBC1D22B, IMPG1, OR52K2, RS1, ARSF, SEZ6L, CCL26, APLP2, COX7A1, DCPS, ATG9B, CCR9, DPYSL5, XG, NXF4, DOCK9, KCNK13, KLK7, PANK1, CACNA1I, LSAMP,
TMIGD1, TMEM62, PGLYRP2, CRTC1, KRTAP13-2, HOXD11, WNT7A, HOXB8, KLK11, TXNDC8, TRAK1, ARHGDIB, HLA-DRA, CTSW, MTNR1B, CPSF3, ENOX1, CCDC54, MTUS1, PUF60, SMOC2, FXYD1, CHRM1, ZP2, TCHH,
IRF7, KLF2, RNF186, GNB2, ARHGEF12, GPAA1, DIP2A, ITPR3, EIF2AK3, MGLL, KRT72, PAX1, INSL3, MCEE, IGSF21, OR7C2, LRRN1, CDR2L, RSPO1, CR2, GPT, RASL11A, ACAD8, LDHD, GPR152,
GAL3ST1, ITPK1, ZNF696, SERPINA4, UGT3A1, MRPS30, CTTNBP2, ZNF668, ALAS2, KCNE5, ZFHX3, SLC39A2, TSPAN1, RASEF, BMX, CDH7, NR2F6, MIP, CNTN4, C6, SH3RF1, SERPINA6, STT3A, GRHL1, SLC22A10,
CALML3, TRPM6, IL2RB, PROM2, HOOK1, PRLHR, SLC17A2, MTMR12, SS18L2, TECTB, BTNL9, ZNF683, OR13C8, LRP2, ALOX12B, SLC2A4, SCN10A, MIF4GD, GOLPH3, ARHGEF16, ONECUT1, NECTIN1, PRKG1, NLRP8, TULP4,
PRSS8, KSR2, PRR14, PPP1R13B, ZNF318, TAC3, NLRP7, RCAN3, AQP10, FGF4, HEY2, AQP4, PBOV1, TIE1, GPR20, RASSF1, HEATR4, PTK6, TDRD3, HOXD1, DYDC1, SH2D3A, TMEM80, SLCO5A1, EAF2,
ITGB1BP1, WDSUB1, ATP13A1, PARS2, ST18, DAG1, SOX5, SYT9, IL22RA2, CCL17, TCERG1L, CERT1, TRIM56, CCM2, NSUN4, CRTAC1, RAD51, LRRC25, PRDM10, RGS16, ZNF517, CACNA1A, BARX2, GPR37, BMP10,
PCK1, VPS26C, ASB15, ANXA4, ZBTB5, RAB17, TMEM71, MAL2, SLC17A4, NDST4, DMRTA1, GPRC6A, KRTAP3-2, MAS1, PKHD1, GPR179, ENTHD1, EPB42, ZNHIT2, OR10A6, BCAN, PNLDC1, GBX2, CNTNAP5, RHOB,
GDF3, ANGPTL3, UBL4A, CYTL1, DAGLB, DPF3, PKP2, TBCC, FBXL16, PRDM13, APOBEC3A, FMR1NB, ACSL1, SPTBN2, VPS26B, DENND3, NHS, HIP1R, ZC3H3, ADPRHL1, SLC15A2, COMP, KRABD3, PLA2G2D, HCRTR2,
HOXD8, PHACTR2, ADARB2, OR4L1, SPNS3, FBXL3, ITGA2, VWF, YIPF7, SFXN2, HBZ, ITGA9, IRGC, LRRC14, FZD10, PRF1, SLC26A9, CACNG6, POU3F3, SRD5A2, ESAM, TAPT1, DHRS13, ADCY2, GAD1,
PIPOX, ZAP70, CD47, TACSTD2, NTSR1, PTPN23, MYO1H, ACSBG1, SAC3D1, OR10H4, SCARF1, MAGEA8, VIPR2, UPB1, IGSF9, SACK1F, OR10Q1, CDH10, CLDN7, TSGA10, TNNI1, METTL3, NIT2, SMC6, C1QA,
MAGEB6, PCSK9, RNPEP, OR52L1, TCL6, OR8D4, RASGEF1C, PRAM1, DYDC2, PRDX2, MC3R, CD46, ATP6V1C2, ASPN, SLC5A12, PRAMEF1, NFRKB, MAP7, KRT39, AVPI1, RSPH14, LTB4R, ZNF395, ASCL4, FOXG1,
ENTPD2, CETP, C4BPB, ZNF707, TIRAP, KCND3, SYNPO2L, KCNH7, GRK4, PTPN6, WFDC3, SLC15A1, FGF21, SOX17, MYCBP2, ST6GAL2, FBXO40, COX19, SYN3, CDH22, CTNNA2, KRT32, DNAH8, GFRAL, DAOA,
SCN3B, BCL6B, RBMXL2, TBX20, PCDH15, VPS39, P2RY2, LCN8, LPO, VIPR1, RASGRP4, NANOS1, RECQL4, PZP, MESP1, SLC4A10, TMEM121B, KLK1, LOXL4, RGMB, P2RY14, MYOCD, EIF2B4, PAX5, COMMD5,
FSHR, AIF1, INPP4B, IVL, CYP1A2, KCNJ5, CADPS2, SAP30L, TERT, ADAMTS9, GTF3C2, MAP4K1, NEDD9, PLD5, TUSC1, RNPEPL1, PKP4, NRXN3, ELL, CST11, SGSM3, CCL22, KCNC1, TSHR, ABCB1,
MAGEA11, KCNF1, PCDH1, SHROOM2, GLYATL1, IL19, FGF9, QARS, TNNI3, HEMGN, PIK3CG, PACSIN1, OR5AC2, LRRC36, EHF, IHO1, FZD1, SYNJ2, TRIM60, PNPLA2, RANGAP1, MAPKAPK3, RASGEF1B, CCDC62, ACP3,
SLC22A5, GRINA, MMP26, NELL1, SAMD10, GALR3, UBR2, PCK2, SPOCK2, GLCCI1, OR52E4, GJB5, PRKCD, SEMA3F, SFN, ALPK3, PPM1B, TBXT, ADRB1, CYP2J2, MAPK14, VNN1, PHYHD1, BIRC8, LLGL2,
ELL3, PTPRR, CNMD, FGF3, IL17C, MUC13, TSPAN14, IDUA, SLC5A6, EPS8L3, FGF8, TACC2, CYP4F2, PTPRU, GALNT7, PIGR, CRABP1, LGR5, OR52E2, TMSB4Y, DDIT4, DNAJB9, CNOT8, APOBEC3B, PLA2G2E,
NEU2, GP5, IL17RE, PDSS2, SOS1, SCN11A, THRB, NDRG1, FBXL17, OPRM1, CX3CR1, LRCH4, RFLNA, TULP1, FOXD2, TNFSF11, CYC1, NOS1AP, CDX2, CYP19A1, ITGA10, MYBPC3, FBN3, POU2F3, TRIM7,
SERPINB10, CNKSR1, ACTL6B, ARHGAP30, TXNIP, RAD54L, SERPINC1, RAB10, PLD4, FOXA2, THAP10, SHH, ZKSCAN1, HMHB1, SLC6A19, SLC8A3, ADGRG3, TDH, CIITA, TMEM95, MN1, ADAMTSL5, VAMP5, PITX3, TSC22D4,
EPHA7, BLK, CYP2E1, EPB41L4A, CRIP3, CDC42BPG, LY86, ARG1, HS3ST3B1, OR6N1, CST8, HGFAC, STAB2, RAB33A, SLC38A2, JPH4, ZAN, CCDC140, LARGE2, CARTPT, SYT7, OTOF, HPSE2, PRR15, CDKN2B,
GCAT, LHX4, SCN7A, LAMA5, VPS29, RBM11, FAM53A, BAHD1, VILL, ACTRT2, RAB11A, KLK13, FCRL3, KRTAP21-2, TFAP2D, HOXB6, TRPM5, RYR2, DCST1, OR5W2, CTTN, FAM3D, TBX6, CYP4F22, HS3ST2,
GALNT6, ABCG5, LTB4R2, ACTL8, DSCAML1, RAB25, SOX13, ODF4, SLC4A1, ABCB4, MMRN2, IRF4, EGFL6, PARD6A, RNF17, KRT35, ALOX15B, SLC2A9, DMBX1, HRG, TPPP2, FHIT, DLL1, TMEM125, CNNM3,
FOXP3, SDC1, FCHO1, SYT5, CD160, USP53, CDS1, COX6B2, SLC5A1, NES, APOB, OPHN1, IL16, COPE, GPRC5A, ADAMTS17, ATP1B2, MBNL3, CLDN4, MREG, EPN3, KCNK1, ABCA13, TSPAN5, ITGA7,
FA2H, POGK, TLX2, ZNF536, AADACL2, TNFSF18, PI16, IKZF3, CGA, SPRR3, KLRC1, NEB, JAKMIP2, RGS6, SAMD12, IRF3, ABCC12, RHPN1, PROX1, DSEL, DOCK3, SLC38A1, PTK2, RNF43, ZNF524,
CRYAA, LARGE1, SLC22A8, MAP3K9, PUM2, NHERF4, CPNE5, SLC6A3, POLN, FBXL4, FOXN3, TPD52L1, ASZ1, OR5T2, CSF2RB, CEACAM8, LDLRAP1, KLRG2, REN, AGGF1, NSMCE4A, DLG2, B3GNT3, ERICH1, CTRC,
GNA15, SLC29A1, GRHL2, AGR3, HEPACAM, CYP4X1, CDSN, DNAH11, HOMER3, KRT40, PTPRD, RETN, IRF6, ERBB3, OR2AE1, GRHL3, NUDT3, CHRNA2, DNAJB1, TMEM61, REEP6, AANAT, HPS6, GDF15, PSME1,
SREBF1, ARHGAP45, KCNJ1, DBI, CALN1, BSN, REPS2, FAM3B, HLA-DQA1, CST7, WEE1, BPESC1, OLIG2, PRKAG3, FRMD4B, PDZK1IP1, ROBO4, KRT36, ESR1, INSIG2, IL23R, TAS2R40, NELL2, NPHS2, HTR6,
DMRTB1, CD180, TSSK6, OR6W1P, HRH3, NFATC4, ABCB11, TRIM4, DPAGT1, CPNE9, PTPRN2, GDNF, ITGB5, IGLV3-1, DOCK5, RBP3, YIPF3, PTGER1, MORC1, RPGRIP1, NECTIN4, KREMEN2, GABRA6, CCDC120, ANXA10,
SLC7A4, COLEC10, PLEKHF1, TRIM42, ITGB3BP, HSPB7, SASH1, PER1, STAG3, APEH, PICK1, ACRV1, DEFA4, SQOR, RXFP2, CNTN2, OR1D2, LGALS12, PGAM5, AVPR1A, SLC33A2, BICDL1, SESN2, NPSR1, MPST,
KCTD8, DES, SH3GL2, ATF3, SP5, CPA5, OR10H3, GAS2L2, RAB11FIP3, ZFPM1, INSM1, LY6D, HOXA13, KIT, PISD, OR5P3, RASL11B, KRTCAP3, CSPG5, CCR4, RAB3IP, UBASH3A, AJAP1, VWC2, CASKIN1,
HAO1, PCSK2, TEK, HOMEZ, SERPINB12, TREM1, CSF3R, ELMO3, ZBED2, TSPAN12, BRDT, WNT3A, PPM1L, HOXD10, CSMD2, ATP13A4, ARFGEF3, LMOD3, PAQR8, CRYGA, ABLIM2, OR13H1, SLC6A20, UNC5D, ADIPOQ,
PKHD1L1, RASSF5, P2RX2, TSHZ2, CYFIP1, CPSF1, EPO, EYA2, ISOC1, PAPPA2, OXGR1, MS4A12, SALL3, CTNS, GFRA4, PKD1L3, CPAMD8, SH2B1, GHSR, ACE2, ASB5, CALML4, GCG, FYB1, PLSCR2,
RRM2, MAN1C1, BAIAP2L2, HIPK3, RASD2, SPSB3, DUSP5, CTDSPL, BFSP2, KISS1, JAML, CLEC6A, DBNDD1, KLK4, USH2A, SYN1, PCNT, TAF5, MYO15A, CA4, GNRHR, PEX5L, EYA1, MSH3, HCN4,
DLX3, FASN, RNASE6, ZFP42, BBC3, OR2AT4, LY9, NYX, NEUROG2, F2RL3, PTGDR, GABRP, SUSD6, WFDC13, CLSTN1, LRRTM2, KLK15, EMX2, KRT75, ZFP36, SPATA18, FAM76A, RAI1, YWHAQ, TMEM270,
REEP5, SLC30A8, DEDD2, ARID1A, PGLYRP4, FGF14, LYPD3, ICA1, PODXL2, ZNF205, HSPB3, LHX1, PPFIA3, DPM3, HCK, PIP5K1B, KCNK6, ABCA4, ST6GALNAC1, GMIP, TRPC7, HES6, ANKS1B, MAP2, MAN2A1,
CD1A, FGF13, PSG2, CARD14, MIOX, L1TD1, PPP2R2B, GRB7, GLP1R, GPR143, MAFF, TNFRSF4, SEMA4B, SH3YL1, FAAH2, MAML3, OVOL1, PUSL1, DDX59, NFYA, IGFL1, NOX3, SCGB2A2, HSPG2, SACK1E,
TMIGD2, PITPNM3, RDH8, SLC3A1, GPR157, SPG21, AKAP14, IGFBP2, ATP1A2, IL5, OPTC, WFIKKN1, UGT2B17, GSX1, MEOX2, GPR25, C1QTNF6, GZMK, ZBTB44, GIPC3, TMC4, TAGAP, VDR, HTR3A, SH3TC2,
MIB2, OR52A5, GRP, A2M, KBTBD11, TEKT5, PADI1, MPZL2, NFKBIZ, IKZF2, ALOX5, PAX2, PAX8, SEC14L5, TEX11, SMPDL3A, PHYHIP, COBL, CARD10, SOX6, KRTAP10-12, MAST4, CD151, KRTAP10-1, SLN,
PPHLN1, CLRN3, MYBPC1, MCM3, FRAT1, SACK1C, CD9, LGTN, FAM20B, TDRD10, KRT13, OR52I2, CLDN8, NLRP3, MYO6, MNX1, SLC4A9, SEMA3B, MEGF10, TMEM181, NOSTRIN, VSTM1, WFDC2, FOXA1, AMPH,
KCNA3, UTY, PAQR4, CACNA2D2, SLC37A1, OPN1LW, BZW2, SATB2, FZD3, SLC45A2, HHLA2, CABP1, VAV1, PLA1A, LAMB4, CYP21A2, SPRY1, ABCC13, GPR84, DRD5, TEAD3, RORB, BSPRY, F2RL1, SLC28A3,
DLEU7, PKP3, SAMD1, KLF8, TPO, FCRL5, PC, ATP2C2, OR10A4, GOLT1A, OAZ3, HBQ1, SLC9A5, DENND1C, LGI4, IGLV6-57, TMTC2, MAP3K8, SLC12A9, HSF2BP, EMILIN1, PIGO, NIBAN3, CTPS2, CADPS,
MAL, KCNB2, ATG3, KRTAP6-2, MLXIPL, NRTN, KRT18, POPDC2, CRYBA1, DCHS2, ALKBH4, HTR3D, OR1C1, H2BW1, MCM3AP, PRSS27, HSD11B2, TSNARE1, PLXNA3, SGCZ, DMRTC2, HSH2D, UPK2, CELSR2, CNBD1,
GPR141, ATP5IF1, SLAMF7, CPT1C, TMEM54, RFX2, GNMT, SYTL1, SLC23A1, DIO1, RAD9A, MID1IP1, CRYBB1, HS1BP3, FBXL22, MUC4, SOX15, MRFAP1L1, CYP4B1, STEAP4, ADH6, TEX15, CDH4, ZCRB1, NFKB1,
DAPK2, TNFSF15, ECEL1, SHC3, EFNA3, CYP2C19, MYT1L, ITIH2, BANK1, SMOC1, CYP2C9, ZNF623, SP8, PPP1R13L, TPK1, MMP15, PCDH20, VGLL1, KCTD20, GJB3, FGF22, GPR39, ARHGEF10L, TNNI2, NUMB,
PRAP1, GPR31, SLC37A2, WNT8B, CYRIA, ALDOB, CRP, F10, TSLIG3C, NAALADL1, GRHPR, TRAF3IP3, PTAFR, CTNND2, IQCN, CD86, CASZ1, APOA5, CRHR1, HSF4, OR8K5, FMO4, MACROH2A1, SLC24A2, HSP90AB1,
CSMD3, DGKI, AP1B1, RXFP1, DTNB, NXF3, SLC1A1, DNAJC5G, GAB1, HK1, FGF7, HS6ST2, AMACR, INE1, UBIAD1, TMEM40, OR7G3, SYT13, MUCL3, GMEB1, RBP2, SELENBP1, SHBG, PDGFB, MCM7,
LIMD1, NPC1L1, PDE5A, INMT, SLC6A18, LY6G6D, KRTAP13-3, NMUR2, PDX1, POP7, GRM3, RTN4RL2, TJP3, CNTN6, LRP10, EOMES, ANKFN1, TINF2, PLCB2, MAST1, OTOR, TMC8, OR4C16, VGLL2, SLC22A14,
B3GALT5, IFI27, CLN8, IL1RN, PDIK1L, FLT3, ADAMTS20, CDC42EP5, DAPP1, CLIC3, VNN3P, OR51M1, SCN4B, SRPRA, LRRC15, DPP10, OR52K1, HSPB8, TMEM14A, KLK12, COMTD1, ARHGAP26, RPS6KA2, LRRC52, AASS,
CDC42EP2, UCHL3, KCNQ3, MMEL1, TELO2, CTSD, CACNA1H, GCM2, ZNF619, TG, SERPINF1, PREB, KRT78, ALS2CL, ESPN, OR10W1, CHAT, ZNF219, FADD, CDX4, FUT6, DLG5, MAOA, PAGE1, FRAS1,
KCNQ1, PKIB, PRG3, UCP1, FTCD, MMP17, GRM5, HEXB, APCDD1, SALL1, TAAR5, EYA4, AQP5, KLRC4, SLC5A8, BLNK, RNF39, PSD2, MTTP, HR, CPNE4, IFIH1, MDGA1, LRRC18, RCSD1,
CYS1, CDA, CAPN6, F5, SRMS, DNAJC5B, CILP2, SIPA1, APBB1IP, OSR2, RGMA, ARMC10, DHRS2, KCNQ4, ADRB2, LRIT1, ASL, CCDC42, DACH1, ACSS2, CCNP, PADI4, ODF1, ANGPT4, PDE8B,
PODXL, ZFYVE21, FAF1, PRMT8, OR52J3, CRYM, GCHFR, ADAD2, RIMS1, ARX, CHRAC1, INHBB, SIGLEC1, TCF21, CDON, NUBP2, GALNT5, MTSS1, SELP, KRT85, SOCS1, ABCA12, HES2, DNAH9, NUDT8,
TUBAL3, OR51A2, LIM2, SLC26A8, PIK3C2B, KRT1, DDC, NR5A2, LCN2, ZNF488, NLRP1, ADAM30, MYOM2, TAMALIN, CLIC6, SLC2A5, ADAMTS4, LY6E, IGKV1-5, TMEM190, KCNN2, DRD3, HOXB5, GAS2, VWA2,
VMO1, CORIN, TMPRSS4, NRCAM, HSD3B7, CNR1, PLEKHF2, XKRX, SLC14A2, UNC13D, ZNF101, TRPA1, HPN, BST2, TGM5, DDI1, ENPP5, DOP1B, CER1, AQP8, CSNK1A1L, HERC3, RERG, NRGN, SERPINA5,
CLEC3A, AP1S1, KCNK15, GLO1, RABEP2, TRIM55, BARHL1, PIK3R5, MED28, FDXR, PADI3, TEX264, GABRB1, OR51B4, S100P, CACNA1S, KCNK2, ANKRD1, MLXIP, MAN2A2, NTSR2, SCNN1B, EPHB4, SMCP, KLHL25,
MRM2, LDHAL6B, PAX7, KCNMB4, HYLS1, OIP5, CADM3, MFAP3L, NPAS2, XBP1, NPL, ANXA9, MAML1, SUSD3, EDN1, RAB3A, TNFSF4, AXIN1, DGKQ, GRIN2D, SLC60A2, KRT15, PLA2G2A, MRPS34, PAH,
NCAN, CREG2, NIF3L1, CISH, CCND2, FSTL4, RHBG, B3GALT1, RAPGEF3, IGLV3-25, TPPP3, GPR137B, BCL11B, VWA3B, NR4A2, IL4R, ZDHHC3, MCF2, PTPN7, IQUB, STXBP6, KCNMB2, PPP1R1B, NLRP11, MIA2,
CCDC78, CDYL2, GATA4, LCMT1, NMNAT2, CCN3, FCRLA, ERP27, CAMK4, EDAR, LANCL3, SSTR3, OR52N1, ELAVL2, GRIN2A, RUNDC3A, ECE2, ADGRF5, SYT12, FTHL17, CPA6, MUC20, RASGRF1, INSL4, SLC44A5,
MGAT5, SPATA8, CLEC1B, CNTN1, LRATD1, TMEM68, KRT12, GABBR2, PLEKHG6, IL6R, SYN2, TNFSF12, ATP6V0E2, HLF, CDH5, RAET1E, HEXIM2, SLURP1, SCEL, GJA5, TEKT3, CREB3L3, TMEM87B, ENTPD3, HES7,
WDR17, SACK1A, NAV2, HIC1, TMEM132E, GIN1, KLHL26, CLEC4M, ASTN1, UPP2, RUNDC3B, PEG3, SEMA5A, EDN2, SH3TC1, TRAF3IP2, CFTR, OR8G1, ABHD1, ATP6V0A4, TNFSF10, ING1, THADA, BAALC, YIPF1,
ZNF710, ABHD11, SLC1A7, OLAH, CRISP3, CLIC2, WNT1, BBOX1, XYLT1, RIMS2, KIF5A, TMEM139, PWWP3B, AZGP1, FLRT2, CSMD1, FCAMR, SYK, PKNOX1, CCN4, ZNF750, DYRK1A, XDH, NEK7, JAKMIP1,
OR5A2, MYCN, SLC5A5, BRF1, ILDR1, OR9K2, PDLIM3, RERE, HTR4, ELF5, OCA2, FIBCD1, TMEM143, GPR160, PLA2G5, CNTNAP2, FRMD3, MINDY2, RIPK3, PLEKHB1, EPX, OR6C3, MAD2L1BP, ADGRF1, GPX2,
A4GALT, ODAM, BTG2, MUC1, KYNU, TMPRSS3, CORO7, KCNA4, OR52D1, CCL28, GALM, SECTM1, CEACAM5, NCAPD3, NOXO1, RNF128, ALOXE3, SERPINB9, ATP12A, EPB41L3, ABCG1, PPP1R14C, MYPN, NCAM2, ADRB3,
CASQ2, MPZ, PECAM1, SIDT1, FGFBP1, SPDEF, CEACAM1, TRIM29, AQP3, MMP21, CAPN9, SLC24A3, EPHA3, OR2AK2, SULT1E1, SLC9A2, PDE3B, TRGV9, PPP1R15B, SLC14A1, SULF1, CLEC12A, PADI2, PRODH, TRPV6,
MSR1, P2RY6, TMEM18, FAIM2, GHR, SLC7A2, DPEP3, ANOS1, SLC35F3, KAZALD1, FREM2, IKBKE, RAX, ABCC11, SERPINI1, NCALD, SCNN1G, ZMAT1, CLCA2, MSMB, CAPN13, ALDOC, TMEM45B, AFM, CEACAM6,
GGT6, AR, MCTP2, HOXB3, KRT81, AGR2, DEGS2, GABRA3, BNIPL, ADGRV1, FBP1, IL20RA, BCAS1, TMPRSS2, ELAPOR1
